Organism: Homo sapiens
Source: Harmonizome dataset CCLE Cell Line Proteomics
Set type: cell line
Association: gene-cell line associations by differential expression of genes across cell lines
Measurement: protein expression by mass spectrometry

Genes (304):
UGGT2 STXBP4 SMPDL3A NDST1 CCNYL1 PDK2 WDR35 SLC6A9 IFT74 GGT7 ALDH2 WAC RGN NME1 SOX9 TSPAN15 TUBGCP6 IFT46 MTFR1L DAP SHKBP1 CPLX2 NUDCD2 CINP NUDT2
NIT2 NDUFS7 MID2 PPP1R10 TMEM135 ID1 BLOC1S4 CEBPA TCF7L2 MX1 TAF7 GFPT1 CASP8 RAP2C RPLP1 CMPK2 DDX42 EZH1 CUL3 ABCC3 PAGR1 NPEPPS MAPDA LYST TSPAN14
TMED10 EMC10 AP1M1 NDUFA7 WDR36 TBC1D9 HSP90B2P SMPD2 VMA12 NECTIN3 EML4 DNLZ YIPF1 GLS MED11 TNNC2 SLC2A8 USP54 DCAF5 HLA-DRA ALYREF FLNC MED13L HSDL2 IRF2BPL
DMTN NUCKS1 NIPSNAP3B TRMT10C MOCS2 MTDH SLC12A4 SSBP2 DDX54 LEPROT ABHD17C EWSR1 RAB30 ASRGL1 SERPINB8 LRP1B PDZK1 WASHC5 TPI1 ATPAF1 SLC1A3 USP8 TRAFD1 EME1 CDC42
ZNF511 HNRNPH2 FCHO2 RASAL1 HMGCS2 ARIH2 TAB1 STMN3 TUBGCP3 RBMS3 JAM3 COL14A1 RPS13 ESRRA HTRA1 ITGA2 ZNF532 NEBL SIKE1 DIAPH1 ARFGAP3 BLOC1S3 TCEA2 OGFOD2 SIRAL2
CLCN3 BANP SNCA ANKIB1 NCAPD2 RFXAP TRAF4 HSCB HGFAC ABRACL FKBP10 ECE2 TANGO6 SIAH2 TRAPPC8 TPD52L1 CUX1 SACM1L NSUN7 HECTD4 KMT2A PRDX6 CASK RABEP1 NELFE
PYGB KBTBD4 SEL1L3 RAB11FIP4 PTPRM HAUS5 NKIRAS2 TMEM132A OSBP UGT1A6 RBIS SDK1 ATL2 RIN2 MPLKIP GGA3 PEX26 JUND PRELID3B CEP89 MRPL58 PRPSAP1 ZNF445 ARFIP1 HTATSF1
NBEAL1 SUGT1 ERI3 HKDC1 ARF5 LRRC59 INTS1 TGOLN2 LARP1 BIN1 LAMC1 MND1 MXRA5 DHX57 MAF1 DEPDC1B DOCK1 RNF20 MOV10 P3H4 CRMP1 FKBP2 IRAK4 ROCK1 NFXL1
MGST3 ITCH DOCK8 ABLIM2 COQ3 CAVIN3 ALDH1L2 TALDO1 CDC34 NDUFS6 RANBP3 EIF3L SCRN2 HACD2 RPS10P5 DCTN6 PHF1 NAMPT AFAP1L2 NR2C1 CLIC2 ATG16L1 ZNF668 SPPL2B KANK2
TIAL1 MKRN2 RAC1 PPID CASP1 POLR1D FGD1 HTT SFXN5 RBM38 PRKCSH SPINDOC ANKRD31 VPS8 TMEM63A SEPTIN8 RABEPK TMPO PRMT6 GSTZ1 MMAA USP16 RTRAF YBX3 HNF1A
BRD8 GMFG SLC35C1 HLA-C CLDND1 CAMLG GOSR1 TCTN3 MTHFD2L WWP1 LTAP1 CEP192 NNMT HABP2 CALCOCO2 TBC1D20 CEACAM5 MAFG SRP19 RPN2 MAGED1 MYH7B SAFB DMAC2L RPA3
FKRP LEMD2 ECSIT ZCCHC3 FYRD1 CRACD RFX7 FAM234A MVP KLHL22 STEAP2 MAPRE1 SRPX ARHGAP26 ASCC3 SPC25 EEF1A2 EIF3K POLA2 PHC1 RCL1 TMEM9B IRS1 LRTM3 EXOC6
LRRC7 FHIT SPATA20 VASP

Set: NCIH358_LUNG
Lung Adenocarcinoma cell line (Cancer Cell Line Encyclopedia)
Link: https://depmap.org/portal/cell_line/NCIH358_LUNG
